Organism: Homo sapiens
Source: DisGeNET, all sources
Class: Disease or Syndrome

Score below 0.1, mostly text-mined (32):
IL10, CHIT1, EDN1, IFNG, IGHG3, IL4, IL5, MBL2, GPT2, SLCO6A1, GSTK1, ABO, CALU, DTYMK, F13A1, F13B, GLB1, GPT, HLA-A, HSPA8, IL2, IL13, LGALS2, TGM1, TLR2,
TLR4, TNF, TTR, TNFRSF18, ALKBH1, DLEU2, PRDX5

Disease: Filariasis
UMLS: C0016085
